Organism: Homo sapiens
Source: GTRD 20.06 (part 1 of 4)
Method: at least one ChIP-seq meta-cluster of the factor in the promoter, -1000 to +100 bp from the transcription start site

Bound genes (11394):
ENSG00000267265 MBOAT7 MAP3K4 RPL26 HACE1 PSMC5 SYP SMARCA2 MNAT1 MGC16275 ALG10B MKNK2 HEXIM2 MAN1B1 MAP1S CACNA1D CAMTA2 ANO10 PSMG2 DNAJC9 SEMA6C RMI1 ENSG00000269139 C9orf78 MICOS10-DT
GMNC NAMPT ATXN2-AS ENSG00000258048 PTPN4 CNGA1 ALG2 AL020996.1 STIM1 RDM1P5 ENSG00000246263 BCL2L11 PMPCA ZKSCAN4 ZNF576 TMEM63B WIPF2 EAF1 SLC9A7 DDX59 CHD1 AL139099.4 RPL13P5 ENSG00000279283 TAF1A-AS1
STAG1 KCTD2 ADCK2 ETFA CDKL3 ENSG00000267191 AL391069.3 TWF2 EFHC1 PMVK MCM3 MIR659 ENSG00000182057 USP28 RBM4 ZNF516-AS1 RPRD1B HSPA12A CYB5R5 FANCB SLC22A15 TAOK2 ENSG00000258633 LRRC40 ZDHHC14
MCM5 VIPR1 NDUFB3 SEPTIN11 PIK3C3 OCEL1 PNPT1 ISOC2 TAOK3 MTPN TMEM14B SAFB2 SNORA57 AK3 GFI1 ENSG00000215440 LRRC49 AC098614.1 ENSG00000148362 ENSG00000257327 ZNF341 NALT1 TMEM131L RAB2A LAMB1
ENSG00000267321 AL513320.1 C2CD2 CNNM3 GSS ARHGAP32 MED19 CHMP1B ENSG00000258790 SMIM29 DYNLT3 PCBP2 COG3 RAB3D RALBP1 ATL3 NEAT1 SIRAL2 WDR90 ZFP37 ENSG00000261242 TUBB3 ALDH1A3 NOP9 RAD51-AS1
GTF2IP12 AC004832.4 NDUFV1-DT MCCC2 NOL4L RNASEK-C17orf49 KLHL2 ENSG00000247199 ANAPC13 ZNF175 MAZ MRNIP-DT DNAAF8 PTPN18 TRAPPC6B RUFY2 PPP1R21 TRAPPC5 DOCK4 LYRM1 ACAP2 FBL NAA35 FKBP15 LINC01623
TRIT1 AP005432.2 ENSG00000281571 TMEM54 ENSG00000282527 ENSG00000224063 SNORD93 WBP11 AC055811.3 LOC124900275 LSM4 ABCB6 DNAJB14 IL17RC MARCHF6-DT AC093752.2 RBM34 HMGCR PPM1G EPM2A-DT DIAPH1-AS1 MIR378A GTF2F2 ZNF777 DCAF5
COX15 EEFSEC NUP37 TRIM56 MUC12 SIPA1L3 ZNF114 TCEAL4 PTMA RPS16 KANK1 YAP1 NEDD1 EHMT1 SAV1 SCLT1 POLRMT SAP130 BCAT2 CD63 CCDC71L ENSG00000197943 ALG10 IMP3 PHKA1
DZIP1L CATSPER2P1 LRRC28 NCAPG PPAN-P2RY11 H4C8 CTSO TVP23C-CDRT4 AARSD1 TMEM35B ST6GAL1 TMEM11 TM9SF4 ZBED4 APP ZNF623 CDCA3 AIDA MFSD8 TMEM234 MTHFSD DAZAP1 PPM1A PSMD7 BCL2A1
PFDN6 OMA1 USP1 ARAP1 SNORA73A PFDN2 ZC3H6 TMTC2 SLC68A1 SNRNP25 SETD3 HOXA9 GOLGA8B KATNAL1 RABGGTA ATP5PB TMTC4 PSMB9 H2AC21 RABL6 ZBTB35 SEPTIN10 RPS18 SP140L HUS1
GNAS AL662844.4 FBXO15 RN7SL521P SHFL ENSG00000272888 ENSG00000260549 MEST ENSG00000226200 ARRDC3 BTRC RNF166 AC106739.1 TBCK FGD4 UBE2L5 RRN3 IGDCC4 GNE RHNO1 TAF10 KLF11 ENSG00000237753 ZNF92 ENSG00000228485
SSR2 ENSG00000272146 NICN1 MIR3928 AC096649.1 COQ9 CCP110 ZNF500 ENSG00000264920 BBOF1 MIR193B ELOVL1 UBP1 GOLM2 EHMT2 MOV10 MCIDAS DUS3L LIMD2 ENSG00000264834 PHF8 SFMBT1 SYNC ENSG00000228737 AC005786.2
TGFB1I1 TRMT5 ENSG00000254762 MCM3AP-AS1 ARFGEF3 AKR7A3 PAK6-AS1 SLC37A1 CAGE1 AC011491.3 AC243965.2 RPL37A-DT MELTF TNPO2 SEC23IP ABL1 MRPL52 EXOSC5 ENSG00000267858 CUL4B ENSG00000245694 ARVCF VPS4A FOXN3 ODAD1
ERI1 KRTAP5-AS1 KLRG1 DHRS4-AS1 H2BC18 CHCHD7 DIMT1 YARS2 ARHGEF17 ENSG00000256566 RSBN1L DYNC1I2 FITM2 TM7SF3 SMPD2 MCTP1 HTT-AS SHANK2 PLD2 DICER1-AS1 ENSG00000215154 DACH1 CCDC138 REPS1 DCK
AKIRIN2 PRKCQ-AS1 LOC105377155 MSL3P1 IFI27L2 RPL7 MAT2A DDX54 MAP3K12 TROAP CFAP206 ENSG00000237945 NUP50 SDHA NGLY1 ENSG00000274547 KIAA0319L CT62 SPEN PPP5D1P DNAJA2-DT ENSG00000267764 VPS53 PLA2G15 PARVB
EXTL3 SLC16A14 C16orf46 CROCCP2 ENSG00000259171 KHNYN CNTROB TMEM223 ENSG00000272692 DZANK1 PRKD2 LMO4 NABP2 KLHL29 SPIDR PRDM16-DT DNAJC1 SLC71A2 B4GALT4 GLUD1P3 AC112220.2 LINC01134 WDR41 EPC1-AS1 ATXN7L2
DSE INTS9 RPAIN RARS2 SF3A2 HDAC4-AS1 LINC01140 ENSG00000247373 VEGFB MAPKAPK5-AS1 SYK SEH1L DAPK3 ABCA7 ENSG00000276784 KCNIP2-AS1 P3H1 ALDH4A1 ENSG00000223475 GAPDH BDNF-AS NSMCE1-DT UQCRC1 TIMM50 ATP1B1
MIDEAS PDCD2 ZNF266 CLCC1 MPV17 SP3 TMEM167B RER1 NRARP PRKAR2A-AS1 LOC389602 CARM1 STAG3L3 DGLUCY DEXI UBIAD1 CAPS2 LINC01426 TMA7 FBXO9 HDHD3 LENG8 SLC17A9 EFHD1 CXXC1
SERTAD2 ZMYND11 NHP2 DET1 PLCG1 SC5D ZNF226 SLC24A1 AJUBA CCNF ENSG00000255236 ENSG00000251445 BRD2 DDN HOXB3 LPGAT1 TKFC MTFR1 ZMYM1 ARHGAP40 KCTD20 NAA30 CLCN2 MIR212 YIPF2
PCNX1 TTC5 EDC4 ENSG00000277324 DHRS13 PSMC4 SHISA5 FUBP1 FADS2 SGSM2 EBF4 AC010319.3 PHLDB2 ENSG00000249673 ENSG00000205361 SIKE1 RPP38-DT DNAJC17 A1BG ARHGAP11B-DT KCNH2 PIGB GNL3 SLC25A43 SSU72-AS1
BAG3 LOC124901355 ASCC2 ZNF26 PSMD13 PPIG EPHB2 RPE AACS FBXL20 ALAD SNAPIN METTL3 STAT5B MAPRE3 PLCG1-AS1 LTO1 TOGARAM1 HNRNPH3 LIMD1 ATAD2 ENSG00000280890 PCNT RNF187 CDKL5
RASSF5 CD55 RNF103 CTPS1 TRAF3IP2-AS1 PABPC1 ANAPC2 HIPK2 VASH2 RNF146 ATPAF2 ZNF143 COA4 HMSD PRELID2 ATP13A3 RBM33 AP2M1 IL6R GLUL SON WDR45B ELP4 RNF227 SMTN
GIPC2 SNORD58B TRIQK STAG3L5P NORAD SHF C17orf100 CNTNAP1 DXO SZT2 LINC03057 NUDT22 PCYOX1L UBE2D4 ISG20 ING5 AL138762.1 PTBP1 AC108134.2 TRIM65 CLPTM1L SNORD101 NDUFV3 APAF1 PMS1
UBL5 MPZL1 POC1A AC067750.1 ENSG00000272145 SLC49A3 EFCAB14 H3-3B LPCAT2 ENSG00000229539 TMEM39B ZNF56P PARL ETS1 BIN1 U2SURP LOC124909376 RNF152 ARG2 C1orf216 KDM5A RPN2 VAT1 PHETA2 AP000911.1
FBXL6 RNU7-27P PCNX4-DT ZNF276 ITM2B ENSG00000259164 MIR4710 LINC03009 LNC-LBCS WDR35-DT LOC124903398 COQ5 TRIM11 ZNF790 SMC2 TFDP2 ATF7-NPFF SAMD10 ENSG00000279691 ATP5MK SCFD1 RPL10 PHRF1 ENSG00000277112 TOB1-AS1
ENSG00000280277 DPH1 MFF BSCL2 POLD2 RFX5-AS1 SNORD13 CEBPG ENSG00000259685 LOC101927702 PANK1-AS1 IL23A AC079313.2 ZCCHC17 PDE7A IFT57 AC005332.4 RMP64 NIN ENSG00000224467 GOLGA7B KCTD11 ICMT KIF20B CCDC28A-AS1
PJVK PHC1 ATP6V0B PPIP5K2 ANKZF1 PLAA ENSG00000257818 ABHD10 ENSG00000274798 ENSG00000273189 ENSG00000283515 GMDS TIMM23B SSBP2 KIF13A ENSG00000278773 IDNK SKIC8 AC012676.3 NOP16 FGD5-AS1 ENSG00000253395 ENSG00000272556 MIR320A MAFG
WDR38 C19orf12 RPS26 PLEKHH3 ZNF34 ZNF710 ZNF343 ENSG00000224311 SH2D6 PSMD6 ENSG00000203321 RPS4X ITGB1-DT RAB7A TDP1 AL136301.1 ENSG00000273167 KANSL3 FAT1 TADA3 RSL24D1 SUGT1P3 CCR5AS MST1 STAT4-AS1
C2orf92 ATP6V1D TOMM7 FGFR2 AC025287.2 MTTP CDK2 ABITRAM COL6A4P1 ACAA1 ATP13A1 CCT4 RF02164 MEMO1 MMADHC-DT RPL37 MKRN1 ACTR1B PITX1 ENSG00000279048 ENSG00000203761 POLG2 AL035420.3 NSA2 MSH6
ENSG00000223635 PHB2 ENSG00000232912 SHPK NEURL2 ENSG00000212127 NKTR MHENCR GNPTAB NDST1 ENSG00000228506 AC100793.2 ZNF10 VPS16 ENSG00000272921 DUSP5 GBP3 PLEC COMMD4 ENSG00000230555 C1QTNF6 NMRK1 DDX50 ZBTB3 CNTRL
TTC12-DT HAX1 ENSG00000227036 TCAIM C18orf32 AFF1 E2F2 PTPRE ZNF3 HAPSTR1 TNPO3 HHATL PACS2 ENSG00000223725 ENSG00000272980 PHF19 GDF15 SAMD13 PPFIBP1 PARAIL CRLF1 ENSG00000266865 PAX9 ARHGAP31 CEP112
ENSG00000278952 LARP1 LPP-AS2 ZNF513 ITPA STK36 MOCS2-DT ENSG00000254363 ZNF333 SEC23B PITX2 AP2A1 SMYD5 NECTIN3 ENSG00000280326 UBR7 BARD1 RNU12 ARHGEF37 SLC1A1 ANXA2R-AS1 ISCA2 STX4 TPK1 FAM199X
ZNF774 MTMR9LP DOCK5 POLR2J ZNF891 TBCEL ZNF497 TLCD2 NOL7 TM2D2 KIF18A ALKBH2 TSC22D1-AS1 MIR3189 RELB MIR3912 FOCAD SLC10A7 CATSPERG CRACD GAB1 CDKN1A ZFX RNF13 SPIRE1
ITPR1-DT TNK2 RNF167 ZC2HC1C TUBE1 MAPK8IP2 ENSG00000279354 FAM110A AC087190.2 ZNF860 HBP1 TST ENSG00000266824 ZFYVE9 HMGA2 AC004771.3 AMPD3 BRD3OS DYSF ENSG00000251003 SMC4 ENSG00000214559 ATP6V1G1 PLA2G4C CCDC134
ROCK2 ZC3H15 ARFGAP2 PUS1 CNOT9 ENSG00000214826 DDX42 TMED9 PEX26 VPS37C TNFSF8 AC097532.2 LNPEP WDR45 AHCY POLH KIDINS220 AL161772.1 SLC29A4 H2AC11 HOXD3 ENSG00000269145 PIPOX SLC35D4 D2HGDH
ENSG00000268889 AC133552.5 ERAP1 RCC2 VAV2 WHRN NFE2L2 PROSER3 GGTA1 FAM89A PEX13 DDX19B QRSL1 NEO1 LOXL3 PPP2R5E YTHDF2 LINC01465 IL11 LYPLAL1-DT SGCB CETN3 LINC00240 AGK OSGIN1
ZSCAN5A MTMR14 ARPC1A ENSG00000246877 USP32 SLC35E3 USP31 ENSG00000236269 RUVBL1 ZNF367 NANP CENPE LOC107984643 CD81 TMEM216 PTPDC1 RRP8 RAD21-AS1 A1BG-AS1 MIR4999 SLC2A3 ADGRE5 UTS2B ENSG00000229715 INO80C
KAT14 SMAGP MFSD12 BLOC1S6 PARD3 SNHG10 MCM9 HM13 QPCTL KIF22 SLC38A10 MIR3124 LRRC27 ANTKMT LBR ETNK1 VOPP1 NUMA1 TP53TG1 CD27-AS1 AL357033.3 ZNF407-AS1 METAP1D AP3M2 ASAP3
UBL4A SPATA2 RPTOR TRIM25 CCT6P1 APLP2 SEC61A1 TACO1 SMG1P1 PDZD7 ENSG00000233491 AC008115.1 DTWD2 AL627171.1 TMEM8B GDF5 BRIP1 ELMO2 SELENOM WWP1 ABCF2 RN7SKP175 MLLT10 CDKN2B ASB6
EIF2AK1 GLCCI1 AHCYL2 ENSG00000269038 EGR2 NR4A1 PLEKHG2 SEPTIN4-AS1 ENSG00000261459 EDC3 COQ10A MAGIX SEC14L4 SMC5 SDF2 LY6S-AS1 FASTK AC120024.1 PLAU ZCCHC14 ZSCAN5A-AS1 ENSG00000260081 DENND6A-DT CFDP1 FLNC-AS1
TEC AKIRIN1 UBAP1 TRIM32 PXK SMURF1 ENSG00000265008 UGDH PDGFRA FNDC4 GRHL1 B4GALT1 CADPS2 TMEM121 AGPAT3 ARIH2OS ZNF703 ZNF202 VILL NSFL1C CAPN10 GTF3C5 NUP93-DT MAP1LC3B KPNA2
BAMBI PDF SOCS1 HDAC11 ENSG00000276805 CBX8 RNF130 ANKRD20A5P SLC38A6 SENP5 TMEM11-DT ENSG00000251015 CCAR2 MMD MIA2-AS1 CTU1 CLDND1 IRF5 GRK3-AS1 PAK1IP1 UGCG HMBOX1 PPP1R12A PNRC2 C1orf74
MRPL46 SNRPD2 ZNF773 ABCD4 EMP3 EPS8L1 MRPS31 KREMEN1 RPS27A KLF13 MMS22L IL7 CHEK1 AL162171.1 snoZ196 AP001160.2 TMEM144 ENSG00000260285 ENSG00000272969 ZDHHC16 ARHGAP18 AL137856.1 VMP1 GPR161 LRRC8E
ENSG00000271040 VANGL1 PRSS16 ENSG00000177738 USP6NL ENSG00000261886 PORCN-DT HINT2 ENSG00000273217 GLT8D1 SMURF2 EGR3 OGFR-AS1 BBS12 EVI5 LCOR TUBB2A AP2B1 BBS2 PPT2-EGFL8 P2RX5 POLR2I PRIM2 LINC00941 APIP
RPF2 UBAP2L PHAF1 TTBK1 ATP2A2 QSOX1 NDUFA6 PER3 AC009118.2 ENSG00000231188 GTF3A IWS1 TENT5A WWTR1 SLC33A1 MRPL43 CLK3 LGALS8-AS1 PAFAH1B1 MPI CNOT7 ZNF224 HDIP1 TMEM259 SEC61G-DT
NFKBIL1 RPL26L1-AS1 PUS7 GSTO1 FAM162A NQO2 RAB33B WDR5B-DT LATS1 LIN7C XPO1 CTNND1 MIR6790 CLK1 TMEM268 CCDC91 KIF5B IFT88 RICTOR HOXA4 KDM8 TSC22D2 PMS2 TRAPPC9 CARD6
ZBTB4 RNF170 ABHD17B RPS10-NUDT3 ENSG00000271361 ENSG00000282827 NUDT4 SDHAP2 AC015912.3 UNC50 ENSG00000254010 GOLGA3 CHIC2 ENSG00000226419 TMEM42 PLPPR2 ENAH PRELID3A IFIT2 ENSG00000227492 RCE1 LRRC8D MIR210 WDR3 ETFBKMT
EPHX4 KXD1 RNF208 STOX1 VPS26B SH2B2 NDUFAF6 ALG3 WTAP UBAP2 AHNAK SRSF5 IPO7 CPOX PLSCR1 SLC39A13 AIFM2 CAB39 NAGK ASGR1 ENSG00000244265 WDR44 RCOR1 EXOSC6 BRI3
PACSIN3 ATP6V0C SOCS5 AC084125.1 RNF32 NANOS1 AC005972.3 AL353708.3 ZNF517 BAIAP2 MEX3C KBTBD3 ENSG00000246323 MCM3AP SMG1P5 AC020978.4 MORN5 RCAN3 TUBG2 TTC39C LMNB2 THOC2 ENSG00000180385 XPNPEP3 LEF1-AS1
COA8 B9D1 AC069213.1 TGFBR1 ITPR2 MRPL37 MMP11 SLC2A4RG FOXN3-AS1 BUD31 FBXO41 ZNF721 ENSG00000267165 INKA2 TRAF1 PPP1CB TNFRSF14 EIF4B ZNF207 GDF11 MTFR1L MAPK9 UHRF2 C22orf46P PROS1
SUPT20H DDHD1 MPND DLX4 ATP9B COPS7B RN7SKP114 HNRNPA2B1 SLC66A3 LARP4B MALAT1 PPME1 PGF ARHGAP45 PGP RTL10 ENSG00000245330 MSL3 MIR5087 THUMPD3 TTC13 TSKU-AS1 ENSG00000144785 XPOTP1 TP53I13
HACL2 LMTK3 TMEM141 TRIM26 OLFML2B MTIF2 AMZ2 BOP1 ERI2 UBXN4 FPGT NDUFS8 FLAD1 ENSG00000259577 FIGNL1 GTF2H4 ERLIN1 TRABD-AS1 CZIB IMMT CLN8-AS1 AC024909.1 MIEF2 POC5 CFAP36
BTN3A1 SLC22A23 LRBA LAMTOR1 ZC3HC1 NDEL1 METAP2 ENSG00000215067 NICOL1 TMEM50A DIPK1A SFXN2 ENSG00000271581 ECE2 YBEY NXPE3 ERCC8 PIK3C2B DUT-AS1 ENSG00000232098 NDUFB1 AL596094.1 ERICH5 INO80B-WBP1 AC020659.2
PSMD7-DT DISP2 MSTO1 ENSG00000262777 LRRC75A CDK7 ACVR1C KIF18B TLN2 LZTFL1 DCAKD WNT2B LINC00937 MOCOS MT1E ENSG00000262660 PDE4A MICAL3 PDE11A ZNF236-DT AL031710.2 POU2AF3 ZMYM5 HACD1 LCMT1
LDLRAD4 KLF2-DT FENDRR TMEM117 HAS2-AS1 SMU1 TRAK1 PKIB ANKS3 UBE2R2 USP6NL-AS1 TRIM39 C1orf35 TOR1A PLCD3 RNY4 AP4M1 SNUPN ANKRD49 ASAP2 MCEE BMERB1 RDH11 GRHPR ENSG00000254635
ZKSCAN5 LOC100287808 EMB HLCS AC087280.2 KBTBD11-AS1 PRELID1 LOC124902629 ACYP2 CSTF3-DT AKAP3 FHIT RASSF1 USP16 ELP5 PDGFA-DT MIR6515 ZNF346 TMCC2 RAB10 PAPSS2 CHRNA7 EME2 ZNF561-AS1 FLJ38576
USP40 TRIM45 KCTD14 ZNF639 EPB41 BMS1P4 STARD4-AS1 TCF3 NSD2 VPS52 COL27A1 HECTD1 TFPT MARCHF8 CENPK FGF9 LSM2 BNIP3L EMSY-DT WDR26 LACTB GET1 CST3 STARD7 AC114271.1
PFKFB4 IBTK ENSG00000277108 FALEC SWI5 HLA-E SKI ENSG00000274934 MT-TN CHML CSRP1 AC009403.2 OSGIN2 FEZF1-AS1 HPS4 SPC24 MTATP6P1 EPC1 SECTM1 JPX MOCS3 ENSG00000270876 TRIM13 IQGAP1 HSBP1L1
PITPNA-AS1 AP001178.1 NOB1 MRPS22 LOC101927572 ID2 ENSG00000258704 AC092117.1 GGCT FBXO11 NME6 TIGD5 KLHDC1 SHLD3 ENSG00000283563 DLEU2 CBX4 MAP2K3 BMP8A LINC00664 CHAMP1 EP400P1 EIF2B5 KCTD7 AFDN
HSD11B1L LCORL CRYZ TTLL5 ENSG00000280187 PCCB ANGPTL6 PGM5P2 AVL9 ENSG00000260148 ZIC2 ZDHHC17 DNAJA1 SIPA1L1 ENSG00000230955 SETBP1-DT ATPAF1 HAS3 ZNF75D ENY2 PNPLA6 ASTN2 SRSF4 ADGRA3P1 OTX1
TMEM39A ADAM17 SNORD10 DENR ENSG00000227175 KRT18 ENSG00000271784 RBM28 SNORD12B YIPF7 ZNF689 ZSCAN22 LIMK2 ENSG00000279227 ENSG00000234509 CBLN3 KRABD4 GAPVD1 RNH1 LINC02777 LOC102723701 AC093249.2 MROH8 CAPZB ZNF445
SMARCD2 STK32C ANXA11 USP5 SYTL2 EPB41L1 SMPD4 SATB2 JARID2-AS1 LOC124907725 ZNF619 GALNT10 RAN METTL1 PLEKHF2 GABPA F12 LDAH FBXL13 SEPTIN2 ENSG00000253582 NXN PPP3CA AC025162.1 ENSG00000252284
APBB3 PPARA MYD88 CCDC102A TBC1D8-AS1 INSIG1-DT PRKCD PRR13 FGFR4 TMBIM1 GOLGA7B-DT SELENOH SNORD18A ABHD11 NTHL1 PTGES2 OSER1 RPL17-C18orf32 ARMCX4 SKA1 AC016405.2 AC068675.1 SLC25A16 CNTD1 MR1
TNIP2 ATG3 CPB2-AS1 YBX1 RASIP1 EIF4E3 ACTN4 GSK3A TBCA XRCC4 KLC1 MRPS2 ZNF345 RARG MIGA1 SHARPIN DNPEP DALRD3 PPP1R37 MIR4638 COG4 PRRG4 PNPLA7 CSGALNACT2 OSTC
TTC3 TFAP4 MRPL57 ENSG00000248121 NUP62 CSF1 ESRP2 BABAM2 DENND10 TSPAN10 SNORD45B TIMM29 SLC25A10 ENSG00000254286 MELTF-AS1 MMP25 PSORS1C1 ENSG00000273432 AC009509.2 GPR137 APRT ATP6V0A2 HLA-H PATL2 CBX3P2
ZNF540 INAFM1 MSL2 ENSG00000259316 CALM1 RMP24 TRIM33 HAGHL BPNT2 SYCE2 FBXW11 MMS19 HSP90AA1 AC116036.2 GLCE RPAP3 ZNF341-AS1 SUV39H2 MANSC1 ENSG00000258052 MED28 CKAP2 PLEKHO1 KCNK6 MRFAP1
SUSD6 ENSG00000267676 ENSG00000254791 GARNL3 ZNF414 CD59 ENSG00000236021 PNCK CLCN3 MYL12-AS1 KNSTRN SNORD83A DGKA PLSCR3 RBL1 PARD6A ZNF782 TIMM10 ENSG00000273297 ZBED6 ENSG00000279329 ROBO3 CCDC66 SPSB3 RAET1G
SHOC1 ACAD10 TEAD1 CTBP1-DT RHOBTB2 KCTD3 ACSL4 ADA IL4R CACYBP PRDX6 AP002770.1 LINC02259 MTNAP1 ENSG00000265342 CCDC40 OSCP1 CEP120 IFNLR1 ZNF232 CCT3 ENSG00000279198 SRPX2 SLC41A2 B4GALNT4
MLLT1 ACOT9 ATG4D AL357140.2 PDXDC1 TMEM87A TBC1D22B SNRPB SNX6 CDKN1C LINC02981 NEURL1B DNAJB9 AC026124.2 PAXBP1-AS1 THRA CCDC102B CAMTA1 GSK3B-DT TSNAX MIR616 MARS1 KRABD2 AC012306.2 SH3PXD2A
SERTAD3-AS1 UFSP1 PGS1 AKAP13 SH2D7 PDCD6IP-DT AC073263.2 ENSG00000268364 PKDCC ENSG00000228327 AL133396.2 SLC25A23 ACADS MIR4795 FRG1HP HTRA2 IFT74 EFNA3 TMEM260 UQCC5 SLC35E2B ABCD1 ENSG00000249240 CERCAM RIC1
DCPH1 PRKACA ID1 TTBK2 ZNF160 APMAP AKAP7 CC2D2A MACROD1 LOC107985532 CKAP2-DT FLT3LG EVA1C CAMK2N1 LMO7-AS1 ENSG00000262583 ZNF107 DNAL1 MT-TC KCTD16 SEC61A2 ZFYVE21 OGFOD1 ECH1 ENSG00000223745
TNFRSF10B-AS1 MMP14 HOXA1 ENSG00000275646 VAMP1 ENSG00000273049 ENSG00000273179 SCAANT1 PDLIM7 WAPL TMEM69 PTPRG ARPC5 FARS2 SAXO6 CDC42SE2 FBXO32 BCS1L TNFAIP3 CYB5D2 MARCHF2 RILPL1 FKBP2 SLC2A6 IDH3B
DDX11-AS1 CCDC83 HRH1 ENSG00000274874 C3orf18 PSCA H2BC26 AC005523.1 GATAD2B ZFAND2B RBM26 DHX36 FBXO48 ZNF510 ZNF12 MYL6 PXT1 TNRC6C ALAS1 AL354836.1 APBA3 EEF1D OSBPL3 CNPY2 HTATIP2
MYO18B CFAP43 PPM1L PDCD11 EMG1 PRKCQ PSMG3 DSN1 HS1BP3 BTBD7 ENSG00000226864 PHYKPL ENSG00000227227 SETDB2 HSCB KLC2 CTBP2 CPT1A MTCH1 MKS1 MAP3K10 H2AC8 ENSG00000244239 IMP4 ENSG00000256377
NHSL3 ENSG00000277460 ENSG00000272459 AL359878.1 PPIF ENSG00000255568 MECP2 AC087752.3 NDUFV1 PATL1 VPS33A SPCS3-AS1 FAM89B SLC16A13 OGDH TSPAN4 CYP51A1-AS1 INTS6 RPS29 ENSG00000272663 ENSG00000176124 SVIL GOLGA4 ZNF592 ENSG00000254027
ZNF18 SLC60A2 UQCRH RPS6KA2 RIMS3 AC135050.5 TMEM250 CPSF7 SUCLG1 NUDT17 PPP1CC SRSF2 TSLIG3C TEX261 EIF4A2 ATP6V0CP3 RPS21 ENSG00000244086 ENSG00000223478 MAPK11 CSAD HSD17B1-AS1 NCBP3 SEMA7A TMEM186
ENSG00000279140 MOAP1 ENSG00000255663 SLC2A1 ENSG00000267144 FGF1 ENSG00000271949 SMS AHDC1 RABEP1 MTG2 RPL13A SNHG11 C8orf44 MXD1 AC125494.1 HACL1 UTP15 SLC7A6 AL358473.1 BCRP2 LRCH1 DDX39BP2 ANKHD1-DT ENSG00000262099
MAST1 C10orf95-AS1 PRH1 ZBTB11-AS1 KRIT1 CMC2 OXLD1 APBB1 SGK3 AL118558.3 LINC01844 RPS6KA1 EBNA1BP2 HOXA5 MRPL51 MERTK ATP2B1 CEMIP2 ENSG00000272645 SCAMP3 MBD3 SLC9A1 LINC02352 OSBP2 MORC2
CDH24 CRYL1 SLAIN2 PABIR1 RBPMS EMC2 MRPL3 PABPN1 HILPDA SP1 ENSG00000223935 STK4 SLC75A1 MYOM1 SEC24B-AS1 ZNF747 SNTB2 U2SURP-AS1 JMJD7-PLA2G4B PTCD3 COSMOC SNRPB2 ZBTB9 CEP43 AC100778.3
YTHDC2 C1orf220 AP5S1 NME7 NETO2 ZNF286B RALGDS KRTAP4-9 HEY1 SLC9A5 MST1R ENSG00000259498 CASC2 CALCOCO1 HEXIM1 ENSG00000154874 SLC38A2-AS1 IFIT3 GNAT2 AC091965.1 PTK2B ANKRD63 DCAF7 ABTB1 S100PBP
POM121C SELENOO TTC38 ENSG00000262001 NPAT AC016257.1 BMP4 AFG2B PPP2R5B E4F1 FNBP4 ERI3 ANKRD34A GTF3C6 RNPC3-DT GATM ENSG00000255121 ENSG00000251670 EMC3 HOXB6 STX5-DT ATP5PD DUS2 ZFP69B FBRS
XBP1 FSIP1 TTC8 GPATCH11 MIR3143 DENND3-AS1 HK1 RANBP2 CSTF2T SNHG31 PEX6 AC004908.2 CHMP2B GLTP SAT1-DT NUP43 PARP6 RACGAP1 CPAP AC003102.1 LOC105369167 RSPH3 THAP2 NCAPD2 STX18
KDELR1 RABL3 OLFM2 RPSAP46 DNAJB4 AC010198.1 RPS12 ENSG00000280040 TMEM231 AC008897.2 ENSG00000272617 ICAM1 HNRNPU MEN1 TMEM123-DT PAQR4 SPRY1 PATL1-DT TMEM129 CASTOR1 BCL2L2 P3H3 THAP9 CNOT2 AC074050.2
INTS4 FLVCR2 SSX2IP MPHOSPH10 TSEN54 ENSG00000257800 ENSG00000237436 EPCIP-AS1 PCNA PIK3R2 PIGC AC011500.3 PPM1D AASDHPPT YARS1 AC023389.1 ZNF397 GIHCG SEPTIN7P9 TSC1 PISD ENSG00000253552 DENND5B PRPF8 COQ7-DT
PLAGL2 PPFIA3 DYNLRB1 SNX29 LINC01703 RPL7A DUSP10 NLRP14 AL132857.1 ENSG00000231711 NECTIN2 PDIA4 DDX3X ENSG00000197582 FLII CCDC78 FBXO8 GEMIN8 ID2-AS1 RTEL1 DHCR7 LINC02366 NDUFV2 WARS2-AS1 SMG8
VPS13C RRP1 LINC02356 LPCAT4 ARHGAP17 ENSG00000272734 MDK CDC50A CCDC170 ENSG00000234142 FRRS1 PDIK1L BICRA-AS2 ENOSF1 ANXA7 ENSG00000275784 RFX3 ZNF354B HIRA RPS6KB1 TZMP1 NUDT3 MTMR11 SAMM50 WWOX
HADHA MAGI3 PATZ1 NBPF19 PIK3R1 ABHD2 LINC02908 TFDP1 EMC7 ENSG00000271853 SLC2A11 SNRPD3 KIAA1328 AL355001.2 AC104564.3 ENSG00000273249 ORC5 ANKRD36 THNSL2 ZNF283 DRAP1 ENSG00000272277 PPP1R12A-AS1 RALB KRT10
SLC9A8 ENSG00000229291 ENSG00000253257 FAM86KP ZNRD2 TOM1L1 SPRED1 SCARNA18B RHOG CPSF3 UVSSA TAF1B EIF3K FAR2 AC048341.2 HSDL2 VGLL4 NDUFB4 UCKL1 ARHGAP44 TCEANC2 ADPGK RPL8 HES6 PPT2
ENSG00000262587 ENSG00000256632 SPTY2D1 PPP1R3F ENSG00000228043 PDSS2 RGP1 SSC4D TTC41P FBXW4 UBR3 GLG1 LOC105372165 GCFC2 EARS2 MARVELD1 ATP8A1 RNU5E-6P ENSG00000227540 ENSG00000238287 VDAC2 ADPRH TSPAN5 ENSG00000225806 RNF19A
CD58 MTAP DCXR Y_RNA PHKB SELENOS TRAPPC8 MYL6B ENSG00000278791 SRD5A1 HNRNPDL LOC100507250 PTOV1 PLEKHN1 ENSG00000230084 ENSG00000240524 GEMIN6 RWDD1 FAM221B GALNT11 DNAJC10 RBL2 KCMF1 FAM114A2 LZTR1
ENSG00000267278 ARL8B ACBD3 APC ELF1 STEAP2-AS1 CDV3 PORCN TTC32 ISCU SSBP4 C6orf136 UBR5 ZNF8-ERVK3-1 DLL1 MYO9A AC004825.2 FRAT1 LINC01128 ATP5MC1 LZIC MTUS1 ZNF251 SNAPC3 MYG1
C4orf36 PKP4 AC087164.1 RNF213 AMN1-AS1 ENSG00000279605 PDHX PKD2 IMMP2L MVB12B ZC3H3 SS18L2 COX5A NCEH1 ENSG00000267261 POLB ENSG00000254732 TATDN3 CIRBP AFG3L1P ENSG00000260101 AC092944.1 TMPOP2 AC008764.6 TSNAX-DT
RHOQ GFER AC145285.3 LINC01778 NUBP2 MIR4458HG AL355490.2 TOB1 PUM1 EML2 SAMD4A DENND5B-AS1 ENSG00000273154 TBX3 HIGD1A SNX10 NEDD9 CASC3 MKNK1 MAP2K5 MRPL49 TMEM109-DT WSB1 ZNF225-AS1 BANF1
TCF25 TMEM165 SULT6B1 C14orf93 KLHDC10 ACTR3B AC005785.1 TMEM79 UBALD2 ZNF621 ENSG00000271857 DAP-DT AP002433.1 ENSG00000282836 AF129408.1 TBL1XR1 ENSG00000234789 UXS1 SIX4 ICAM5 SPINT2 CLTA GLI1 KARS1 MROH6
PRDM16 SOX6 CD46 TLE5 FBXO38 URB1 ALOX12B COG2 SNX7 TTF1 VPS11 FH CNBP POLR1H B3GALNT1 ABCG4 DNAAF5 ENSG00000256742 PGM3 MYO9B ENSG00000196741 ITK MIR3153 CEP19 CCDC112
FAM86HP FAM229B VAPB EFNA5 ZFP90 BRCC3 ERG28 IZUMO4 ENSG00000184068 PPP2R2A RBM33-DT TERF1 AMACR URGCP TSSK3 CORO1B MAP7-AS1 BRIX1 HDDC3 TMCC1-DT CALB2 PTPN3 TECPR1 TMEM263-DT FDPS
DHRS12 GNA13 FAM193B COMMD3 WDR87 UXT-AS1 AFG2A ENSG00000261717 H2AX USP49 ENSG00000203497 SNORD34 STRN4 RWDD3 BTBD9 ENSG00000272994 PTGS2 GDI1 GFOD1 AL049796.1 PRKAG1 SKA3 ZFAS1 RAP2C CCDC106
CDK17 SLC35B1 PPP1R9B GAN AP1G1 BUD13 RPS14 EEA1 PCGF5 TRMT44 RPS4XP16 ATXN7 PHF3 ST3GAL5 NEK9 TPRN S100A16 TTPAL AL137784.2 FAM168A BRAF AGPAT2 AK4 TXNDC17 C22orf23
ACE ELAVL1 ENSG00000203804 SLC25A32 CTDSP1 PARP3 C9orf40 ASB13 ENSG00000145391 ANKLE2 ENSG00000197912 ENSG00000255790 HNRNPC PIGO LOC100996437 MAP4K3 ZNF33B CDC42EP4 AGRN BABAM1 WWTR1-AS1 LRRFIP1 HOOK2 TBK1 MZF1
CEP57L1 FYN ZNF785 LOC124903629 AC127002.2 GTPBP6 ATP13A4 TM4SF1-AS1 FAM227B AC026202.2 VIRMA-DT DOHH C19orf44 FAAP24 HEATR6 ISL1-DT MAPK12 CAPN15 RNF10 COIL ASL USP37 ENSG00000235214 RTL6 TRIM16L
MIR3661 ENSG00000280893 NKAP SLC30A5 SUPT7L SLC25A39 ARID2 FBXO7 DYRK3-AS1 NECAP1 CCDC7 TFPI RUVBL2 HSPD1 HDAC7 MYCBP GUSB AL050403.2 CD82 CDC20 PRICKLE3 BICD1 RPL18A PGLS-DT H2BC4
NFYA AFF4-DT ENSG00000252139 GPATCH2L GOLPH3L SBK1 ATP2A1-AS1 ENSG00000261595 DTYMK ENSG00000228956 INPP4A DIPK2A NSDHL WASF2 SGF29 ZNF460-AS1 E2F7 LAMTOR4 ASCC3 DBNL PPAT CASP2 APEH DCTN6 ATG10
ENSG00000279086 MT-CO1 LOC105370947 CARD8-AS1 CYB561A3 LINC01431 MANBA ENSG00000267778 NRBP2 MLLT6 GPANK1 ILKAP UXT CCDC136 EGLN2 SGK1 NAAA EPB41L2 TOB2 GABPB1 NRF1 AC010761.5 BCL11A GOLM1 GTF3C2-AS2
SART1 HDAC5 HSD17B4 TAT-AS1 PGLS ENSG00000231584 NRP2 ZNF484 CNP ZNF511 ENSG00000228839 ARHGAP4 PPP2R1A HLA-K VRK1 PDE4DIPP6 TLL2 UNC5B POMT1 GALE JADE1 NOTUM PALD1 ZBTB47 GALNS
LOC105370532 BAG4 EIF2AK3-DT MARCHF5 HPRT1 RAC3 GXYLT1 NAA15 HDAC6 VPS4B AC009511.2 SLC25A35 WDR11 AMD1 BOLA3-DT ENSG00000228782 PLXNC1 MID1IP1 AP005329.3 TLN1 ENSG00000177822 SCAPER MIR6892 NOAZFP MIR4767
MYO6 RPS8 PITHD1 LEMD1 RAPGEF6 ENSG00000279407 DPH5 WDR83OS MICA TRIM24 ENSG00000258529 LUZP1 TRABD2B TAF15 CDNF NKD2 AC100835.1 PREB SH3GLB1 ABALON SAR1A SNORA52 ENSG00000224616 TCP1 CLDN6
ENSG00000253720 MROH1 GPSM2 AC007881.3 ENSG00000277830 HLCS-AS1 LOC124902108 SPRED2 NR4A2 ENSG00000277072 SPRYD3 LINC01132 SINHCAF REST PJA2 PRANCR ZBTB41 GLUD1P2 EZR-AS1 HMOX2 AC068831.6 ZNF488 HSPG2 PPP1R7 ENC1
QTGAL ENSG00000277511 KIAA1143 CPSF2 H2AC10P RNF31 NAPA AC016027.1 MEPCE RPL23AP82 SNORD16 ADISSP ENSG00000196826 LTBP1 AL445685.1 TMEM128 MEA1 ARHGAP11A CCT7 RAB5B UBXN6 LOC124902769 TSKU OXA1L-DT STT3A-AS1
EIF2AK4 ALYREF PITPNC1 NACA DUSP22 ATL1 ARHGEF2-AS2 S100A1 ZFP69 PAF1 DDX39B-AS1 SAT1 SLC25A36 MIR3939 AC012313.9 ADRM1 INTS5 DENND11 RBM3 CCHCR1 ANKUB1 AGA WDR59 ATF5 AKTIP
ERCC4 DNAJB6 TTI2 ELOB NBN DPY19L4 ANKRD16 AL354919.2 MIR3678 TRABD TMEM121B AL590787.1 ENSG00000256646 THEM4 ABHD16A NR2F6 PIN1-DT TFEB TMEM106C NSUN5 AC128709.1 STAT2 ARHGEF9 LRRC8C RBM14-RBM4
CCDC85C NR2F1 FRG1CP KDM6B AC011510.1 HIKESHI EIF4H ZNF687-AS1 ZNF77 BLMH POLDIP2 DMAC2L ZNF654 PFKM GGA2 ENSG00000236519 ZNF140 CHD7 AC231533.1 AC104472.1 CCDC15 ENSG00000255507 POMT2 KMT5AP2 SPINDOC
NDUFA11 TMPPE EIF2A EFHB PYGB HSPA5 RITA1 GTF2B ENSG00000283549 VEZT FDXR RAI14 CARF AGBL5 NUDT12 SLC35E4 GPLD1 MYBL1 EHD2 ENSG00000233509 NECTIN1 RIPOR1 CDC26 HOXB8 COX17
MGAT4B DPY30 PIGM CREB1 THYN1 RILPL2 TIRAP GOLGA8A PIK3IP1 GTF2H1 MRPS18B DNTTIP1 CNN3 THOP1 DPH5-DT GRAMD2B DCAF17 PLEKHA2 LYPLA2 WDR89 SEC61G RPUSD4 SHLD2 FAM50A ENSG00000266473

Factor: BRPF3 (bromodomain and PHD finger containing 3)
